RNA-templated DNA biosynthetic process
Saccharomyces cerevisiae S288C, Gene Ontology annotations

A DNA biosynthetic process that uses RNA as a template for RNA-dependent DNA polymerases (e.g. reverse transcriptase) that synthesize the new strand.

Identifier: GO:0006278
Synonyms: RNA-dependent DNA biosynthetic process
Parent terms: is a DNA biosynthetic process
Child terms with annotated genes: telomere maintenance via telomerase (17)
Aspect: biological process
Evidence codes: IDA direct assay; IEA electronic annotation; IMP mutant phenotype

Genes annotated directly (5):
- AI1 (intron-encoded reverse transcriptase aI1): involved in, IMP PMID:15925309
- POL1 (DNA-directed DNA polymerase alpha catalytic subunit POL1): involved in, IDA PMID:17429354
- POL3 (DNA-directed DNA polymerase delta POL3): involved in, IDA PMID:17429354
- POL31 (DNA-directed DNA polymerase delta subunit POL31): involved in, IDA PMID:17429354
- POL32 (DNA polymerase delta subunit POL32): involved in, IDA PMID:17429354

Genes annotated directly: involved in, IEA (47):
- YHR214C-B (gag-pol fusion protein)
- YIL082W-A (gag-pol fusion protein)
- YLR035C-A (gag-pol fusion protein)
- YNL284C-B (gag-pol fusion protein)
- YGR038C-B (gag-pol fusion protein)
- YBL005W-B (gag-pol fusion protein)
- YDR261W-B (gag-pol fusion protein)
- YML045W (gag-pol fusion protein)
- YDR365W-B (gag-pol fusion protein)
- YDR034C-D (gag-pol fusion protein)
- YDR210W-B (gag-pol fusion protein)
- YGR109W-B (gag-pol fusion protein)
- YPR137C-B (gag-pol fusion protein)
- YDR261C-D (gag-pol fusion protein)
- YBR012W-B (gag-pol fusion protein)
- YFL002W-A (gag-pol fusion protein)
- YML039W (gag-pol fusion protein)
- YAR009C (truncated gag-pol fusion protein)
- YPL257W-B (gag-pol fusion protein)
- YLR157C-B (gag-pol fusion protein)
- YER138C (gag-pol fusion protein)
- YLR227W-B (gag-pol fusion protein)
- YOR192C-B (gag-pol fusion protein)
- YPL060C-A (gag-pol fusion protein)
- YBL100W-B (gag-pol fusion protein)
- YDR210C-D (gag-pol fusion protein)
- YLR410W-B (gag-pol fusion protein)
- YDR098C-B (gag-pol fusion protein)
- YER160C (gag-pol fusion protein)
- YOR343W-B (gag-pol fusion protein)
- YGR161W-B (gag-pol fusion protein)
- AI2 (intron-encoded reverse transcriptase aI2)
- YMR045C (gag-pol fusion protein)
- YGR161C-D (gag-pol fusion protein)
- YJR027W (gag-pol fusion protein)
- YPR158W-B (gag-pol fusion protein)
- YGR027W-B (gag-pol fusion protein)
- YOL103W-B (gag-pol fusion protein)
- YPR158C-D (gag-pol fusion protein)
- YJL113W (gag-pol fusion protein)
- YJR029W (gag-pol fusion protein)
- YOR142W-B (gag-pol fusion protein)
- YNL054W-B (gag-pol fusion protein)
- YDR316W-B (gag-pol fusion protein)
- YHL009W-B (gag-pol fusion protein)
- YCL019W (gag-pol fusion protein)
- YMR050C (gag-pol fusion protein)

Complexes and other annotated entities (2):
- DNA polymerase zeta complex: involved in, IEA
- CST complex: involved in, IEA

Further genes annotated to more specific terms (17):
HEK2, OGG1, RFA3, LCD1, RFA1, TEN1, EST2, EST1, EST3, TLC1, CDC13, RIF2, GAR1, TEL2, RFA2, RAD50, TOP3
